Organism: Mus musculus
Source: miEAA, GO Annotations indirect mature

microRNAs (2):
mmu-miR-140-5p, mmu-miR-34a-5p

microRNA set: BRCA1-C complex (GO:0070533)
